# gastroparesis

Organism: Xenopus tropicalis
Source: Alliance of Genome Resources disease annotations
Evidence codes: IEA electronic annotation

Chronic delayed gastric emptying. Gastroparesis may be caused by motor dysfunction or paralysis of STOMACH muscles or may be associated with other systemic diseases such as DIABETES MELLITUS.

Associated genes (1):
- nos3 (nitric oxide synthase 3): marker via orthology, IEA based on Nos3 (Rno)

Identifier: DOID:11914
Synonyms: gastric atonia; gastric stasis; gastroparalysis; gastropareses; gastroparesis syndrome
Parent terms: is a functional gastric disease; is a stomach disease; is a Paralysis
